positive regulation of hepatic stellate cell activation
Mus musculus, Gene Ontology annotations

Any process that activates or increases the frequency, rate or extent of hepatic stellate cell activation.

Identifier: GO:2000491
Parent terms: is a positive regulation of cell activation; is a regulation of hepatic stellate cell activation
Regulates: positively regulates hepatic stellate cell activation
Aspect: biological process
Evidence codes: IEA electronic annotation; ISO sequence orthology; ISS sequence or structural similarity

Genes annotated directly (1):
- Rps6ka1 (ribosomal protein S6 kinase A1): involved in, ISS; ISO

Genes annotated directly: involved in, ISO; IEA (4):
Ddr2, Acta2, Lep, Myb

Genes annotated directly: involved in, ISO (6):
- Mrtfa (myocardin related transcription factor A)
- Fgfr1 (fibroblast growth factor receptor 1)
- Smo (smoothened, frizzled class receptor)
- Pdgfrb (platelet derived growth factor receptor, beta polypeptide)
- Dgat1 (diacylglycerol O-acyltransferase 1)
- Pdgfb (platelet derived growth factor subunit B)
